cellular hyperosmotic response (GO:0071474)
Rattus norvegicus, miEAA, GO Annotations indirect mature

microRNAs (3):
rno-miR-200a-5p, rno-miR-200b-5p, rno-miR-200c-5p
